GO term: negative regulation of gliogenesis
Species: Drosophila melanogaster
Database: Gene Ontology annotations
Description: Any process that stops, prevents, or reduces the frequency, rate or extent of gliogenesis, the formation of mature glia.
Identifier: GO:0014014
Synonyms: down regulation of gliogenesis; down-regulation of gliogenesis; downregulation of gliogenesis
Parent terms: is a regulation of gliogenesis; is a negative regulation of neurogenesis
Regulates: negatively regulates gliogenesis
Child terms with annotated genes: negative regulation of glial cell proliferation (7)
Aspect: biological process
Evidence codes: IMP mutant phenotype

Genes annotated directly (1):
- Rchy1 (Ring finger and CHY zinc finger domain containing 1): involved in, IMP PMID:28320737

Further genes annotated to more specific terms (7):
- ago (archipelago)
- hpo (hippo)
- kibra (kibra)
- Mer (Merlin)
- Ntan1 (N-terminal amidohydrolase 1)
- slmb (supernumerary limbs)
- wts (warts)
